microRNA set: 3-hydroxykynureninase activity (GO:0061981)
Species: Homo sapiens
Database: miEAA, GO Annotations indirect mature

microRNAs (15):
- hsa-miR-1277-5p
- hsa-miR-190a-3p
- hsa-miR-2115-3p
- hsa-miR-3074-3p
- hsa-miR-329-3p
- hsa-miR-361-5p
- hsa-miR-362-3p
- hsa-miR-3941
- hsa-miR-4494
- hsa-miR-4789-3p
- hsa-miR-4789-5p
- hsa-miR-499b-5p
- hsa-miR-5011-5p
- hsa-miR-603
- hsa-miR-8485
